Gene set: response to alkaloid (GO:0043279)
Species: Drosophila melanogaster
Database: FlyEnrichr library GO Biological Process 2018
Set type: genes annotated to a Gene Ontology biological process

Genes (22):
Gr93a, tefu, Cyp6a2, Tao, Gr66a, Bx, Cyp6a8, SMC6, Brca2, phu, CG8745, Ac78C, SMC5, nbs, EcR, esg, InR, Cyp6d2, spn-A, mei-41, Elal, MAGE
